# postsynapse to nucleus signaling pathway

Organism: Gallus gallus
Source: Gene Ontology annotations
Aspect: biological process
Evidence codes: IBA biological aspect of ancestor; IEA electronic annotation

The series of molecular signals that conveys information from the postsynapse to the nucleus via cytoskeletal transport of a protein from a postsynapse to the component to the nucleus where it affects biochemical processes that occur in the nucleus (e.g DNA transcription, mRNA splicing, or DNA/histone modifications).

Genes annotated directly (2):
- KPNA1 (karyopherin subunit alpha 1): involved in, IBA; IEA
- PRR7 (proline rich 7, synaptic): involved in, IBA

Identifier: GO:0099527
Synonyms: postsynaptic signaling to nucleus
Parent terms: is a postsynaptic signal transduction
